Organism: Homo sapiens
Source: Enrichr library Pfam InterPro Domains
Set type: genes whose proteins contain a domain or belong to a family
Resource: ftp://ftp.ebi.ac.uk/pub/databases/interpro/

Genes (37):
LAMA2, LAMA3, CNTNAP3B, USH2A, LAMA4, COL11A1, SLIT1, SLIT3, CNTNAP2, CNTNAP3, CELSR1, COL24A1, GAS6, CELSR3, COL5A3, HSPG2, FAT4, CRB1, FAT2, FAT3, NELL2, CNTNAP4, EGFLAM, SLIT2, NRXN2,
CRB2, CNTNAP5, LAMA1, FAT1, COL5A1, COL11A2, NRXN1, CNTNAP1, IPR012680, PROS1, CELSR2, CSPG4

Gene set: Laminin G 2
